microRNA set: WDR32
Species: Homo sapiens
Database: miEAA, NPInter mature

microRNAs (2):
hsa-miR-155-3p, hsa-miR-26a-2-3p
